Methioninuria
Homo sapiens, Human Phenotype Ontology gene annotations

Level of methionine in urine above the upper limit of normal.

Identifier: HP:0032352
Synonyms: Methionine high in urine
Parent terms: is a Increased sulfur amino acid level in urine

Genes with this phenotype in their diseases (1):
- CBS (cystathionine beta-synthase): classic homocystinuria (OMIM:236200)
